# FOXA3 (forkhead box A3)

Organism: Homo sapiens
Source: RegNetwork

Targets (3):
- CYP3A4 (cytochrome P450 family 3 subfamily A member 4)
- CYP3A7 (cytochrome P450 family 3 subfamily A member 7)
- HMGB1 (high mobility group box 1)
